# epithelial cell proliferation (GO:0050673)

Organism: Rattus norvegicus
Source: miEAA, GO Annotations indirect mature

microRNAs (17):
- rno-miR-98-5p
- rno-miR-29b-3p
- rno-miR-150-5p
- rno-miR-200b-3p
- rno-miR-203a-3p
- rno-miR-503-5p
- rno-miR-34a-5p
- rno-miR-193b-3p
- rno-miR-29a-3p
- rno-miR-429
- rno-miR-34a-3p
- rno-miR-93-5p
- rno-miR-106b-5p
- rno-miR-27a-5p
- rno-miR-101a-3p
- rno-miR-200c-3p
- rno-miR-200a-3p
